Gene set: DNA damage response only ATM dependent
Species: Homo sapiens
Database: Harmonizome dataset WikiPathways Pathways 2024
Link: https://www.wikipathways.org/pathways/WP710.html
Set type: pathway
Association: protein-pathway associations from curated pathways
Measurement: association by literature curation

Genes (109):
ABL1, AKT1, AKT2, AKT3, APC, ATM, AXIN1, BAD, BAK1, BAX, BBC3, BCL2, BCL2L11, BCL6, BIK, CAT, CCND1, CCND2, CCND3, CCNG2, CDC42, CDKN1A, CDKN1B, CDKN2A, CTNNB1,
DVL1, DVL2, DVL3, ERBB2, FASLG, FOSL1, FOXO3, FRAT1, G6PC1, GRB2, GSK3B, HMGB1, HRAS, INSR, IRS1, JUN, KRAS, LDLR, LEF1, MAP3K1, MAP3K4, MAP3K7, MAPK1, MAPK10, MAPK8,
MAPK9, MDM2, MLKL, MYC, NFKB1, NFKB2, NRAS, PCK2, PDK1, PIK3C2A, PIK3C2B, PIK3C2G, PIK3C3, PIK3CA, PIK3CB, PIK3CD, PIK3CG, PIK3R1, PIK3R2, PIK3R3, PIK3R4, PIK3R5, PLAU, PMAIP1, PPP2R5C,
PPP2R5E, PTEN, RAC1, RAC2, RAC3, RBL2, RHOA, SCP2, SHC1, SMAD3, SMAD4, SOS1, SOS2, TCF7, TCF7L1, TCF7L2, TGFB1, TP53, TP73, WNT1, WNT10A, WNT10B, WNT11, WNT16, WNT2,
WNT2B, WNT3, WNT3A, WNT4, WNT5A, WNT5B, WNT6, WNT7A, WNT7B
